# BL2454 (ZFPM2)

Organism: Homo sapiens
Source: Harmonizome dataset NURSA Protein Complexes
Set type: protein complex
Association: protein-protein complex associations by identification of protein in complex recovered using IP-MS
Measurement: protein complex by immuno-precipitation followed by mass spectrometry

Genes (284):
HDLBP RACGAP1 CDKN2AIP KIF5C HSPA1B CEP128 HSP90AB1 MED30 RPS4Y1 ZBP1 HSPD1 DNMBP LUC7L3 FLYWCH2 DLST BEND5 NIBAN2 SFPQ OTOF TUBB EIF4A3 ITPRID2 SYMPK PICALM DLAT
OR10A2 GORAB HLTF SP1 CNOT11 KPNA1 TXN CCAR1 RANBP2 RFC2 RNF20 LOC100130283 HSPB1 GTF2IRD1 U2SURP MAP4 DAB2 PCMTD1 ZSWIM8 NUP153 RCN1 FIP1L1 DNER RBM25 SACS
RGPD3 UBA52 ZFP92 LMNA DCTN1 CUL2 PDHX DDX5 HSPA5 CCAR2 DDIT4 WAC GATAD2A DDX3X SMARCC2 ZFR2 AHNAK ANXA1 NFRKB TPX2 KIFC1 ARFGAP2 WDR5 INF2 KMT2A
HSPA6 RPL8 GTF3C5 SMARCB1 MATR3 WIZ ANXA2 RXRB EIF4A2 CLASP2 S100A9 DDX17 HDAC1 TUBB7P RPRD2 CCT2 MSLN PCCB MARS1 PCBP2 DDX39A SEPTIN9 TMPO HNRNPU KIF11
ZMYND8 SIN3A NUMA1 CDK9 SNRNP200 YWHAE CLASP1 CNN2 EPB41L2 NDRG1 PPP1CC DYNC1H1 ALYREF RGL1 CNOT9 HNRNPA1 HSPA1L DDX52 DIDO1 DPY19L4 RPL7A HTR1E PTBP1 MAD1L1 DBT
U2AF1 RPLP0 CDC7 TRIP13 NR2F2 ARID2 PUM1 STAT3 TUBB4B GAPDH DENND2A CTNND1 HEATR5A PBRM1 GIGYF2 SYNE2 CNOT2 HSP90AA1 FEN1 TUBB6 PCBP1 SMARCA5 WASHC5 CCT7 API5
DDX19A GRB10 ACTG1 ARFIP1 KIF14 ZSWIM5 UBAP2L KPNA2 EIF4A1 KIF2C ACTB DCD PDHA1 HMGCS1 CCDC9 SMC2 RFX5 SMARCE1 DDX46 TUBA1B DHX15 MAP7 RBM14 RRM2 CCT8
CCT3 POLDIP3 TOP2A XPO1 ZNF433 KIF23 TUBB2A MSH6 IQGAP1 CHD4 SORBS2 KLF13 TCOF1 TANC1 TAF15 CCT6A RBM39 SEMA4A CEP170 HSPA8 RFC4 OR8H1 GTF2I DIAPH3 HNRNPM
INTS1 PKP3 RBMXL1 TUBA3E DISP1 RUVBL1 KHDRBS1 WRNIP1 GTF3C2 RPS8 RNF40 ZBED1 RIF1 LRRC10 CNOT3 RRN3 HELLS PDHB DNM2 LILRB2 MSI2 DDB1 CNOT1 TIMM44 AGAP3
CCT4 MUC16 IPO7 UFD1 SMC3 VIM MYH10 MAGED2 EP400 SMC1A GTF3C1 SCAF8 CUL5 HSPA2 ARHGEF1 RAD21 SCYL2 NCAPG CHD8 SCAF4 KLHL29 ALDOA DSP RAVER1 PUF60
DDX3Y RFC3 TUBA1C EIF2S1 XRCC6 SEPTIN2 RBMY1E CKAP5 EHBP1L1 RUVBL2 NFATC2IP FAM161A SPAG5 RFC1 HCFC1 TOP2B TTK PAXIP1 C4B CHERP ARHGEF2 EIF4G1 MTCL1 EXOSC6 MTA2
EEF1A2 MALSU1 HNRNPK TARDBP ACTC1 RANGAP1 FHL3 MKI67 SF3B1
